Abnormal macular pigmentation
Homo sapiens, Human Phenotype Ontology gene annotations

Any deviation from the normal, uniform distribution or appearance of pigment within the macular region of the retina.

Identifier: HP:0008002
Synonyms: Abnormality of macular pigmentation
Parent terms: is a Abnormal macular morphology
Child terms with annotated genes: Granular macular appearance (14); Macular hypopigmentation (5); Bull's eye maculopathy (15); Macular hyperpigmentation (7); Beaten bronze macular sheen (1); Abnormal foveal pigmentation (8)

Genes with this phenotype in their diseases (12):
- ABCA4 (ATP binding cassette subfamily A member 4): Stargardt disease (ORPHA:827, very frequent)
- CACNA1F (calcium voltage-gated channel subunit alpha1 F): X-linked cone-rod dystrophy 3 (OMIM:300476)
- CDH3 (cadherin 3): Hypotrichosis with juvenile macular degeneration (ORPHA:1573, very frequent)
- CNGB3 (cyclic nucleotide gated channel subunit beta 3): Stargardt disease (ORPHA:827, very frequent)
- ELOVL4 (ELOVL fatty acid elongase 4): Stargardt disease (ORPHA:827, very frequent)
- MMACHC (metabolism of cobalamin associated C): Methylmalonic acidemia with homocystinuria, type cblC (ORPHA:79282, frequent)
- OPN1LW (opsin 1, long wave sensitive): blue cone monochromacy (OMIM:303700, occasional)
- OPN1MW (opsin 1, medium wave sensitive): blue cone monochromacy (OMIM:303700, occasional)
- PCYT1A (phosphate cytidylyltransferase 1A, choline): spondylometaphyseal dysplasia-cone-rod dystrophy syndrome (OMIM:608940, 8/8)
- PROM1 (prominin 1): Stargardt disease (ORPHA:827, very frequent)
- PRPH2 (peripherin 2): Stargardt disease (ORPHA:827, very frequent)
- RD3 (RD3 regulator of GUCY2D): Leber congenital amaurosis 12 (OMIM:610612)

Further genes annotated to more specific terms (41):
- IFT74 (intraflagellar transport 74)
- MFSD8 (major facilitator superfamily domain containing 8)
- UBAP1L (ubiquitin associated protein 1 like)
- OTX2 (orthodenticle homeobox 2)
- RAX2 (retina and anterior neural fold homeobox 2)
- CRX (cone-rod homeobox)
- CFHR3 (complement factor H related 3)
- CHM (CHM Rab escort protein)
- ADAR (adenosine deaminase RNA specific)
- CFH (complement factor H)
- TMCO1 (transmembrane and coiled-coil domains 1)
- SPATA7 (spermatogenesis associated 7)
- CFI (complement factor I)
- CFAP418 (cilia and flagella associated protein 418)
- MAK (male germ cell associated kinase)
- RPGRIP1 (RPGR interacting protein 1)
- ALMS1 (ALMS1 centrosome and basal body associated protein)
- LRAT (lecithin retinol acyltransferase)
- NMNAT1 (nicotinamide nucleotide adenylyltransferase 1)
- HMCN1 (hemicentin 1)
- PAX2 (paired box 2)
- CABP4 (calcium binding protein 4)
- RPE65 (retinoid isomerohydrolase RPE65)
- OCA2 (OCA2 melanosomal transmembrane protein)
- HARS1 (histidyl-tRNA synthetase 1)
- SLC38A8 (solute carrier family 38 member 8)
- RP2 (RP2 activator of ARL3 GTPase)
- MC1R (melanocortin 1 receptor)
- CLN3 (CLN3 lysosomal/endosomal transmembrane protein, battenin)
- CTNNA1 (catenin alpha 1)
- RAB28 (RAB28, member RAS oncogene family)
- LCA5 (lebercilin LCA5)
- CFHR1 (complement factor H related 1)
- TLCD3B (TLC domain containing 3B)
- KCNJ13 (potassium inwardly rectifying channel subfamily J member 13)
- EFEMP1 (EGF-like fibulin extracellular matrix protein 1)
- VPS13B (vacuolar protein sorting 13 homolog B)
- IMPDH1 (inosine monophosphate dehydrogenase 1)
- CRLS1 (cardiolipin synthase 1)
- APOE (apolipoprotein E)
- IMPG1 (interphotoreceptor matrix proteoglycan 1)
